Organism: Drosophila melanogaster
Source: FlyEnrichr library GO Biological Process GeneRIF
Set type: genes linked to the term through PubMed papers that mention both

Genes (11):
Syx1A, mys, ATP6AP2, wash, Rbcn-3A, N, nSyb, Vha44, bsk, Rbcn-3B, Vha100-1

Gene list: vacuolar acidification (GO:0007035)
